Gene set: Peters anomaly
Species: Homo sapiens
Database: Enrichr library Rare Diseases AutoRIF Gene Lists
Set type: genes associated with a disease
Resource: https://amp.pharm.mssm.edu/geneshot/

Genes (101):
AACS ABCB6 ACTA2 ADAMTS9 ADK ALB B3GLCT BMP4 BMP7 CAPRIN1 CAPRIN2 CDON CHAT CITED2 COL4A1 CRYGC CTNS CYP1B1 DACH1 DCN DNAJB1 DYRK1A ECD ERG EXT1
EYA1 FAS FGFR2 FKRP FLNA FOXC1 FOXD3 FOXE3 GDF3 GJA1 GJA8 HCCS HDAC9 HIF1A HSD17B1 IDE KIT LUM LYPLAL1 MAF MOK MSX2 MYOC NDP NECTIN1
NEUROD1 NF1 NR2E1 NTS OAF PAX2 PAX3 PAX6 PEX2 PITX1 PITX2 PITX3 POFUT2 POLE POMT1 POMT2 PROX1 RB1 RBBP8 RBL2 ROR2 RUNX1 SACS SHOX SIX3
SKI SLC4A11 SLIT2 SMAD2 SMAD4 SOX1 SOX11 SOX2 SOX3 STAU2 STS TBX5 TCF3 TDRD7 TFAP2A TFAP2C TGFB2 THBS1 TWIST2 TYR WFDC1 WFS1 WNT1 ZEB1 ZEB2
ZFHX4
